rafts
Homo sapiens, Harmonizome dataset Phosphosite Textmining Biological Term Annotations

Set type: biological term
Association: protein-biological term associations by occurrence of biological term in abstracts of publications describing phosphosite on protein
Measurement: association by text-mining

Genes (69):
PXN, CAMK2A, EZR, LIFR, PTEN, BAD, PTK2, ATF1, MAPK8, KIDINS220, PTPN6, CDCP1, FOXO3, SKAP1, SRC, CD226, MAPK14, RAF1, LYN, NOS3, STX1A, MAPK1, MTOR, SDC1, AKT1,
KDR, MAPT, DAPP1, PLSCR1, RET, L1CAM, CANX, PTPN7, EGFR, PTPRA, PRKCD, SLC12A5, RPS6KB1, CREB1, CARD11, AKT3, HCLS1, MAPK3, SDC4, BRSK1, MBP, CAV1, ANXA2, LCP2, G3BP1,
FYN, IL6ST, PIK3R1, WIPF1, LIME1, GCSAM, FLOT2, LAT, PDPK1, CD19, PIK3R2, CAV2, ZAP70, NGFR, LCK, CSK, PLCG1, PHB1, PAG1
